Organism: Saccharomyces cerevisiae S288C
Source: Saccharomyces Genome Database phenotype annotations

Genes whose perturbation gives this phenotype (292):
- CDH1: unspecified, homozygous diploid, 4-fold increase in the fraction of cells forming dyads relative to wt; 20% of tetrads contain only t PMID:42160514
- CDC8: conditional, homozygous diploid, permissive temperature (25°C) PMID:4599956
- ZIP1: null, homozygous diploid, systematic mutation set PMID:12586695
- REC114 (Rec114p): reduction of function, homozygous diploid PMID:2060778
- ATF1: null, homozygous diploid, systematic mutation set PMID:12586695
- BTN2: null, homozygous diploid, systematic mutation set PMID:12586695
- SRV2: null, homozygous diploid, systematic mutation set PMID:12586695
- PEX31: null, homozygous diploid, systematic mutation set PMID:12586695
- RPN10: null, homozygous diploid, systematic mutation set PMID:12586695
- CDC9: conditional, homozygous diploid, elevated temperature (33.5°C) PMID:4599956
- DRS2: null, homozygous diploid, systematic mutation set PMID:12586695
- AQY1: null, homozygous diploid, reduced spore fitness PMID:15583134
- VPS24: null, homozygous diploid, systematic mutation set PMID:12586695
- MER1: reduction of function, classical genetics PMID:2659434
- RPL27A: null, homozygous diploid, systematic mutation set PMID:12586695
- NAM8: null, homozygous diploid, systematic mutation set PMID:12586695
- YLR358C: null, homozygous diploid, systematic mutation set PMID:12586695
- IRC25: null, homozygous diploid, systematic mutation set PMID:12586695
- YDR417C: null, homozygous diploid, systematic mutation set PMID:12586695
- RDH54: null, homozygous diploid PMID:16831867; reduction of function, homozygous diploid PMID:16831867
- POP2: null, homozygous diploid, systematic mutation set PMID:12586695
- IRA2: null, homozygous diploid, systematic mutation set PMID:12586695; null, homozygous diploid, severe sporulation defect; tetrad formation reduced relative to wt PMID:33901283
- MET22: null, homozygous diploid, systematic mutation set PMID:12586695
- VPH1: null, homozygous diploid, systematic mutation set PMID:12586695
- FUS1: null, homozygous diploid, systematic mutation set PMID:12586695
- ATG11: null, homozygous diploid, systematic mutation set PMID:12586695
- BST1: null, homozygous diploid, systematic mutation set PMID:12586695
- CST9: null, homozygous diploid, systematic mutation set PMID:12586695
- MAM1: null, homozygous diploid, systematic mutation set PMID:12586695
- LEO1: null, homozygous diploid, systematic mutation set PMID:12586695
- OSW1: null, homozygous diploid, systematic mutation set PMID:12586695
- HMG2: null, homozygous diploid, systematic mutation set PMID:12586695
- NEW1: null, homozygous diploid, large-scale survey PMID:22384326
- SNF3: null, homozygous diploid, systematic mutation set PMID:12586695
- GPB2: null, homozygous diploid, systematic mutation set PMID:12586695
- ZIP2: null, homozygous diploid PMID:9590170
- SCS2: null, homozygous diploid, systematic mutation set PMID:12586695
- RAD6: null, homozygous diploid PMID:3285176; reduction of function, homozygous diploid PMID:3285176
- MLH3: null, classical genetics PMID:23316435
- YSP2: null, homozygous diploid, systematic mutation set PMID:12586695
- BPH1: null, homozygous diploid, systematic mutation set PMID:12586695
- SPT10 (Spt10p): null, homozygous diploid, systematic mutation set PMID:12586695
- BRR1: null, homozygous diploid, large-scale survey PMID:22384326
- TMA64: null, homozygous diploid, systematic mutation set PMID:12586695
- COX23: null, homozygous diploid, systematic mutation set PMID:12586695
- TOP1: null, homozygous diploid, systematic mutation set PMID:12586695
- FAT1: null, homozygous diploid, systematic mutation set PMID:12586695
- IGO2: null, homozygous diploid, systematic mutation set PMID:12586695
- SED4: null, homozygous diploid, systematic mutation set PMID:12586695
- YDL041W: null, homozygous diploid, systematic mutation set PMID:12586695
- SLX5: null, homozygous diploid, systematic mutation set PMID:12586695
- ISC10: null, homozygous diploid, systematic mutation set PMID:12586695
- ARC1: null, homozygous diploid, systematic mutation set PMID:12586695
- NDT80: null, homozygous diploid PMID:11035815
- ACB1: null, homozygous diploid, sporulation reduced to <50% of that observed in wt cells PMID:31907349
- ZUO1: null, homozygous diploid, systematic mutation set PMID:12586695
- DFG5: null, homozygous diploid, systematic mutation set PMID:12586695
- SPO7 (Nem1-Spo7 phosphatase regulatory subunit SPO7): null, homozygous diploid, systematic mutation set PMID:12586695
- SHE9 (She9p): null, homozygous diploid, systematic mutation set PMID:12586695
- CDC16: conditional, homozygous diploid, permissive temperature (25°C) PMID:4599956
- MCM10 (Mcm10p): null, heterozygous diploid PMID:38844751
- YDR455C: null, homozygous diploid, systematic mutation set PMID:12586695
- YLR269C: null, homozygous diploid, systematic mutation set PMID:12586695
- SAC7: null, homozygous diploid, systematic mutation set PMID:12586695
- YME1: null, homozygous diploid, large-scale survey PMID:22384326
- PAT1 (deadenylation-dependent mRNA-decapping factor PAT1): null, homozygous diploid, large-scale survey PMID:22384326
- IDS2: null, homozygous diploid, systematic mutation set PMID:12586695
- RPL31A: null, homozygous diploid, systematic mutation set PMID:12586695
- MAF1: null, homozygous diploid, systematic mutation set PMID:12586695
- CDC24: conditional, homozygous diploid, elevated temperature (33.5°C) PMID:4599956
- BUD28: null, homozygous diploid, systematic mutation set PMID:12586695
- THI12: null, homozygous diploid, systematic mutation set PMID:12586695
- UBX2: null, homozygous diploid, large-scale survey PMID:22384326
- NUP120: null, homozygous diploid, systematic mutation set PMID:12586695
- PTC1: null, homozygous diploid, systematic mutation set PMID:12586695
- RAD57: null, homozygous diploid, systematic mutation set PMID:12586695
- SDS3: null, homozygous diploid, systematic mutation set PMID:12586695
- REC102: reduction of function, homozygous diploid PMID:2060778
- VPS52: null, homozygous diploid, systematic mutation set PMID:12586695
- SAE2: null, homozygous diploid, systematic mutation set PMID:12586695
- YMR306C-A: null, homozygous diploid, systematic mutation set PMID:12586695
- YDR433W: null, homozygous diploid, systematic mutation set PMID:12586695; null, homozygous diploid, large-scale survey PMID:22384326
- SRT1: null, homozygous diploid, systematic mutation set PMID:12586695
- ANY1: null, homozygous diploid, systematic mutation set PMID:12586695
- RAD55: reduction of function, homozygous diploid PMID:4606119; null, homozygous diploid, systematic mutation set PMID:12586695
- YDR442W: null, homozygous diploid, systematic mutation set PMID:12586695
- DID4: null, homozygous diploid, systematic mutation set PMID:12586695
- UBP14: null, homozygous diploid, systematic mutation set PMID:12586695
- SPF1 (ion-transporting P-type ATPase SPF1): null, homozygous diploid, systematic mutation set PMID:12586695
- SIC1: null, homozygous diploid, systematic mutation set PMID:12586695
- CSM1: null, homozygous diploid, systematic mutation set PMID:12586695
- ADH7: null, homozygous diploid, systematic mutation set PMID:12586695
- SHU1: null, classical genetics, 73% of the spores are viable PMID:23575680
- PGD1: null, homozygous diploid, systematic mutation set PMID:12586695
- COA1 (Coa1p): null, homozygous diploid, systematic mutation set PMID:12586695
- LRS4: null, homozygous diploid, systematic mutation set PMID:12586695
- CBC2: null, homozygous diploid, large-scale survey PMID:22384326
- YET3: null, homozygous diploid, systematic mutation set PMID:12586695
- PIR5: null, homozygous diploid, systematic mutation set PMID:12586695
- IRA1: null, homozygous diploid, severe sporulation defect; tetrad formation reduced relative to wt PMID:33901283
- SSN2: null, homozygous diploid, systematic mutation set PMID:12586695
- YOR296W: null, homozygous diploid, systematic mutation set PMID:12586695
- VPS3: null, homozygous diploid, systematic mutation set PMID:12586695
- CDC20: conditional, heterozygous diploid, elevated temperature (33.5°C) PMID:4599956
- SSZ1: null, homozygous diploid, systematic mutation set PMID:12586695
- KAR4: null, homozygous diploid, systematic mutation set PMID:12586695
- ADA2: null, homozygous diploid, systematic mutation set PMID:12586695
- VPS20: null, homozygous diploid, systematic mutation set PMID:12586695
- SPO22: null, classical genetics, reduced spore viability PMID:16740482
- AMA1: null, homozygous diploid PMID:16079231; reduction of function, homozygous diploid, mild defect in sporulation PMID:18946082; reduction of function, homozygous diploid, six-fold reduction in spore formation with unevenly separated nuclei PMID:21118994; 1 more
- PHO92: null, homozygous diploid, reduction in the fraction of tetrads per ascus and an increased fraction of dyads; indicative of a r PMID:36422864
- TGL4: null, homozygous diploid, systematic mutation set PMID:12586695
- PAU8 (seripauperin PAU8): null, homozygous diploid, systematic mutation set PMID:12586695
- SMA1 (Sma1p): null, homozygous diploid, systematic mutation set PMID:12586695
- PRS3: null, homozygous diploid, systematic mutation set PMID:12586695
- PLC1: null, homozygous diploid, large-scale survey PMID:22384326
- DID2: null, homozygous diploid, large-scale survey PMID:22384326
- ARC18: null, homozygous diploid, systematic mutation set PMID:12586695
- RMD6: null, homozygous diploid, systematic mutation set PMID:12586695
- RMD5: null, homozygous diploid, systematic mutation set PMID:12586695
- KCS1: null, homozygous diploid, systematic mutation set PMID:12586695
- PFK26: null, homozygous diploid, systematic mutation set PMID:12586695
- SWM1: null, homozygous diploid, systematic mutation set PMID:12586695
- VPS53: null, homozygous diploid, systematic mutation set PMID:12586695
- MMS21: reduction of function, heterozygous diploid PMID:18437386; reduction of function, homozygous diploid PMID:24185997
- ARO2: null, homozygous diploid, systematic mutation set PMID:12586695
- ARD1: unspecified, homozygous diploid PMID:3907857
- NBP2: null, homozygous diploid, systematic mutation set PMID:12586695
- MRX12: null, homozygous diploid, systematic mutation set PMID:12586695
- SKI8: null, classical genetics, no live spores produced PMID:9258672
- YOR338W: null, homozygous diploid, systematic mutation set PMID:12586695
- SLZ1: null, homozygous diploid, systematic mutation set PMID:12586695; null, homozygous diploid, low levels of sporulation relative to wt; suppressed upon overexpression of RIM4 PMID:37603553
- NEM1: null, homozygous diploid, systematic mutation set PMID:12586695
- VMA1: null, homozygous diploid, systematic mutation set PMID:12586695
- SCH9: null, homozygous diploid, severe sporulation defect; tetrad formation reduced by 7.7-fold relative to wt PMID:33901283
- PRO1: null, homozygous diploid, large-scale survey PMID:22384326
- RPL22A: null, homozygous diploid, large-scale survey PMID:22384326
- CDC28: conditional, homozygous diploid, permissive temperature (25°C) PMID:4599956
- MND2: null, homozygous diploid, systematic mutation set PMID:12586695; reduction of function, classical genetics PMID:17459880
- AKR1: null, homozygous diploid, systematic mutation set PMID:12586695
- IWR1: null, homozygous diploid, large-scale survey PMID:22384326
- UMP1: null, homozygous diploid, systematic mutation set PMID:12586695
- SOD2: null, homozygous diploid PMID:1526970
- PFS1: null, homozygous diploid, systematic mutation set PMID:12586695
- HSL7: null, homozygous diploid, systematic mutation set PMID:12586695
- UBC11: null, homozygous diploid, systematic mutation set PMID:12586695
- BUD30: null, homozygous diploid, large-scale survey PMID:22384326
- YEL045C: null, homozygous diploid, large-scale survey PMID:22384326
- CSM2: null, classical genetics, 47% of the spores are viable PMID:23575680
- GIM5: null, homozygous diploid, systematic mutation set PMID:12586695
- YBR090C: null, homozygous diploid, systematic mutation set PMID:12586695
- PRB1: null, homozygous diploid, systematic mutation set PMID:12586695
- RAD50: null, homozygous diploid, systematic mutation set PMID:12586695
- YVH1 (tyrosine protein phosphatase YVH1): null, homozygous diploid, systematic mutation set PMID:12586695
- RPA49: null, homozygous diploid, systematic mutation set PMID:12586695; null, homozygous diploid, large-scale survey PMID:22384326
- REC104: reduction of function, homozygous diploid PMID:2060778
- RMD1: null, homozygous diploid, systematic mutation set PMID:12586695
- RPL19A: null, homozygous diploid, systematic mutation set PMID:12586695
- PHO91: null, homozygous diploid, systematic mutation set PMID:12586695
- RTF1: null, homozygous diploid, systematic mutation set PMID:12586695
- ATG29 (Atg29p): null, homozygous diploid, systematic mutation set PMID:12586695
- MRK1: null, homozygous diploid, systematic mutation set PMID:12586695
- ELO2: null, homozygous diploid, systematic mutation set PMID:12586695
- MEI5: null, homozygous diploid, systematic mutation set PMID:12586695
- SSN8: null, homozygous diploid, systematic mutation set PMID:12586695; null, homozygous diploid, large-scale survey PMID:22384326
- LGE1: null, homozygous diploid, systematic mutation set PMID:12586695
- TOM1: null, homozygous diploid, systematic mutation set PMID:12586695
- INO2: null, homozygous diploid, systematic mutation set PMID:12586695
- RAI1: null, homozygous diploid, systematic mutation set PMID:12586695
- VPS54: null, homozygous diploid PMID:11447599; null, homozygous diploid, systematic mutation set PMID:12586695
- SMK1: null, homozygous diploid, systematic mutation set PMID:12586695; null, classical genetics PMID:23207907
- EMP70: null, homozygous diploid, systematic mutation set PMID:12586695
- UME1: null, homozygous diploid, systematic mutation set PMID:12586695
- BTS1: null, homozygous diploid, systematic mutation set PMID:12586695
- TGS1: null, homozygous diploid, systematic mutation set PMID:12586695
- DEF1: null, homozygous diploid, systematic mutation set PMID:12586695
- VPS5: null, homozygous diploid, systematic mutation set PMID:12586695
- RAD52: reduction of function, homozygous diploid PMID:4606119
- ECM8: null, homozygous diploid, systematic mutation set PMID:12586695
- CDC40: null, homozygous diploid, systematic mutation set PMID:12586695
- POC4: null, homozygous diploid, systematic mutation set PMID:12586695
- RPL7A: null, homozygous diploid, systematic mutation set PMID:12586695
- MET13 (methylenetetrahydrofolate reductase (NAD(P)H) MET13): null, homozygous diploid, systematic mutation set PMID:12586695
- SPT4: null, homozygous diploid, systematic mutation set PMID:12586695
- YER119C-A: null, homozygous diploid, systematic mutation set PMID:12586695
- SPO12: null, homozygous diploid, systematic mutation set PMID:12586695
- RAD1: reduction of function, homozygous diploid, UV irradiation PMID:6352405
- UBP6: null, homozygous diploid, large-scale survey PMID:22384326
- YOR008C-A: null, homozygous diploid, systematic mutation set PMID:12586695
- SPO13: null, homozygous diploid, systematic mutation set PMID:12586695
- SDH7: null, homozygous diploid, systematic mutation set PMID:12586695
- ERG4: null, homozygous diploid, systematic mutation set PMID:12586695
- GAL11: null, homozygous diploid, systematic mutation set PMID:12586695
- YLR235C: null, homozygous diploid, systematic mutation set PMID:12586695
- DEP1: unspecified, homozygous diploid, sporulation reduced to below 1% compared with wild-type PMID:8056324; null, homozygous diploid, systematic mutation set PMID:12586695
- CLB5 (B-type cyclin CLB5): null, homozygous diploid, systematic mutation set PMID:12586695
- SPO19: null, homozygous diploid, systematic mutation set PMID:12586695; null, classical genetics, abnormal prospore membrane formation PMID:18756268
- SSP2: null, homozygous diploid, systematic mutation set PMID:12586695; null, classical genetics PMID:23207907
- SPT3: null, homozygous diploid, systematic mutation set PMID:12586695
- SET1 (histone methyltransferase SET1): null, heterozygous diploid, 15-25% of the sporlation observed in wild type SET1/SET1 diploids PMID:9398665
- MMS4: null, homozygous diploid, systematic mutation set PMID:12586695; null, classical genetics PMID:23316435
- CKB1 (casein kinase 2 regulatory subunit CKB1): null, homozygous diploid, systematic mutation set PMID:12586695
- RIM101: null, homozygous diploid, systematic mutation set PMID:12586695
- MCK1: null, homozygous diploid, systematic mutation set PMID:12586695
- HMT1: null, homozygous diploid, systematic mutation set PMID:12586695
- SLK19: null, homozygous diploid, systematic mutation set PMID:12586695
- RCY1 (Rcy1p): null, homozygous diploid, systematic mutation set PMID:12586695
- ULP2: null, homozygous diploid, severe defect; <0.001% asci compared to 28% for wt PMID:10713161
- ADY2: null, homozygous diploid, systematic mutation set PMID:12586695
- FMP16: null, homozygous diploid, systematic mutation set PMID:12586695
- ATG15 (triglyceride lipase ATG15): null, homozygous diploid, systematic mutation set PMID:12586695
- POL1: conditional, homozygous diploid, elevated temperature (33.5°C) PMID:4599956; reduction of function, heterozygous diploid PMID:22593576
- ATG31: null, homozygous diploid, systematic mutation set PMID:12586695
- SEC22: null, homozygous diploid, systematic mutation set PMID:12586695
- NUP170: null, homozygous diploid, systematic mutation set PMID:12586695
- MSS4: conditional, homozygous diploid, elevated temperature (34.5°C) PMID:14528019
- SAP190: null, homozygous diploid, systematic mutation set PMID:12586695
- SOD1 (superoxide dismutase SOD1): null, homozygous diploid PMID:1526970
- PRE9: null, homozygous diploid, systematic mutation set PMID:12586695
- ATG16 (Atg16p): null, homozygous diploid, systematic mutation set PMID:12586695
- PSY3: null, classical genetics, decrease in spore viability by about 50% PMID:23575680
- TPS1: null, homozygous diploid, systematic mutation set PMID:12586695; null, homozygous diploid, SPO media, slight reduction in sporulation efficiency but tetrad number decreased from ~93% to ~58%, with incre PMID:31960994
- LAS21: null, homozygous diploid, systematic mutation set PMID:12586695
- POL3: conditional, homozygous diploid, elevated temperature (33.5°C) PMID:367734
- SPR3: null, homozygous diploid, systematic mutation set PMID:12586695
- OSW2: null, homozygous diploid, systematic mutation set PMID:12586695
- SHU2: null, classical genetics, 74% of the spores are viable PMID:23575680
- YBR174C: null, homozygous diploid, systematic mutation set PMID:12586695
- IFA38: null, homozygous diploid, systematic mutation set PMID:12586695
- VPS4: null, homozygous diploid, systematic mutation set PMID:12586695
- STP4 (Stp4p): null, homozygous diploid, systematic mutation set PMID:12586695
- ATG5: null, homozygous diploid, systematic mutation set PMID:12586695
- RAD51: reduction of function, homozygous diploid PMID:4606119; null, homozygous diploid, systematic mutation set PMID:12586695
- NUP84: null, homozygous diploid, systematic mutation set PMID:12586695
- OPI8: null, homozygous diploid, large-scale survey PMID:22384326
- SNF7: null, homozygous diploid, systematic mutation set PMID:12586695; null, homozygous diploid, large-scale survey PMID:22384326
- XRS2: null, homozygous diploid, systematic mutation set PMID:12586695
- SPT8: null, classical genetics PMID:8088510
- YPL205C: null, homozygous diploid, systematic mutation set PMID:12586695
- SHP1: null, homozygous diploid, systematic mutation set PMID:12586695
- DOA1: null, homozygous diploid, systematic mutation set PMID:12586695
- YNL170W: null, homozygous diploid, systematic mutation set PMID:12586695
- RPL13A: null, homozygous diploid, systematic mutation set PMID:12586695
- APT1: null, homozygous diploid, systematic mutation set PMID:12586695
- MUM3 (Mum3p): null, homozygous diploid, systematic mutation set PMID:12586695
- SPO73: reduction of function, heterozygous diploid, sporulation is significantly less (7%) than the control (58%) PMID:27303688
- YJL175W: null, homozygous diploid, systematic mutation set PMID:12586695
- SEC1: reduction of function, homozygous diploid, 60% reduction PMID:21119007
- RIM15: null, homozygous diploid, systematic mutation set PMID:12586695
- SND3 (Snd3p): null, homozygous diploid, large-scale survey PMID:22384326
- GSF2 (Gsf2p): null, homozygous diploid, systematic mutation set PMID:12586695
- MRE11: null, homozygous diploid, systematic mutation set PMID:12586695
- THR4: null, homozygous diploid, systematic mutation set PMID:12586695
- VIK1: null, classical genetics, decreased spore viability PMID:11729143
- YOR199W: null, homozygous diploid, systematic mutation set PMID:12586695
- SPO11: null, homozygous diploid, reduced spore formation PMID:9121560; null, homozygous diploid, systematic mutation set PMID:12586695
- DMC1: null, homozygous diploid, systematic mutation set PMID:12586695
- EAF1: null, homozygous diploid, systematic mutation set PMID:12586695
- SLM3: null, homozygous diploid, systematic mutation set PMID:12586695
- PKH2: null, homozygous diploid, systematic mutation set PMID:12586695
- UFD2: null, homozygous diploid, systematic mutation set PMID:12586695
- SNT309: null, homozygous diploid, large-scale survey PMID:22384326
- RPL35A: null, homozygous diploid, systematic mutation set PMID:12586695
- CDC5: conditional, homozygous diploid, permissive temperature (25°C) PMID:4599956
- APS3: null, homozygous diploid, systematic mutation set PMID:12586695
- SNF4 (AMP-activated serine/threonine-protein kinase regulatory subunit SNF4): null, homozygous diploid, systematic mutation set PMID:12586695
- ECM11: null, heterozygous diploid, % cells that form asci is less than wild type, but slightly higher than homozygous diploid PMID:15598532; null, homozygous diploid, 20% less cells form asci as compared with wild type PMID:15598532; null, homozygous diploid, reduction in sporulation equivalent to that observed for ecm11 null mutant PMID:17888002
- SPS1: null, homozygous diploid, systematic mutation set PMID:12586695
- MUM2: null, homozygous diploid, substantial reduction in spore formation, with an increased percentage of cells forming 0 spores and PMID:22685417
- CDC7: conditional, heterozygous diploid, permissive temperature (25°C) PMID:4599956; conditional, homozygous diploid, permissive temperature (25°C) PMID:4599956; conditional, homozygous diploid, elevated temperature (31°C), forms only two, mostly viable spores per tetrad; 81% dyads, 85% viable spores PMID:19013276
- GET1: null, homozygous diploid, systematic mutation set PMID:12586695
- SEN1: null, classical genetics PMID:41379861
- VID28: null, homozygous diploid, systematic mutation set PMID:12586695
- TRS85: null, homozygous diploid, systematic mutation set PMID:12586695
- YPR053C: null, homozygous diploid, systematic mutation set PMID:12586695
- PCL8: null, homozygous diploid, systematic mutation set PMID:12586695
- REC107: reduction of function, homozygous diploid PMID:2060778
- TIF4631: null, homozygous diploid, systematic mutation set PMID:12586695
- PHO86: null, homozygous diploid, large-scale survey PMID:22384326
- XBP1: null, classical genetics PMID:10611226
- RPL34B (60S ribosomal protein eL34 RPL34B): null, homozygous diploid, systematic mutation set PMID:12586695
- REC8: null, homozygous diploid, systematic mutation set PMID:12586695
- SHS1: null, homozygous diploid, systematic mutation set PMID:12586695
- ARG82: null, homozygous diploid, systematic mutation set PMID:12586695
- REF2: null, homozygous diploid, systematic mutation set PMID:12586695
- RPL40A: null, homozygous diploid, systematic mutation set PMID:12586695
- YML009W-B: null, homozygous diploid, systematic mutation set PMID:12586695
- IME4: null, homozygous diploid, reduction in spore formation, with an increased percentage of cells forming 0 spores and decreased p PMID:22685417; null, homozygous diploid, substantial reduction in spore formation, with an increased percentage of cells forming 0 spores and PMID:22685417
- RTT103: null, homozygous diploid PMID:22355353
- SPO16: null, homozygous diploid, systematic mutation set PMID:12586695
- TPS2: null, homozygous diploid, systematic mutation set PMID:12586695
- LHS1 (Hsp70 family chaperone LHS1): null, homozygous diploid, large-scale survey PMID:22384326

Phenotype: sporulation: decreased
The formation of ascospores, which are the products of meiosis.
